Gene set: organelle (part 2 of 4)
Species: Homo sapiens
Database: Harmonizome dataset LOCATE Predicted Protein Localization Annotations
Description: Organized structure of distinctive morphology and function. Includes the nucleus, mitochondria, plastids, vacuoles, vesicles, ribosomes and the cytoskeleton, and prokaryotic structures such as anammoxosomes and pirellulosomes. Excludes the plasma membrane. (Gene Ontology, GO_0043226)
Link: http://locate.imb.uq.edu.au/searchpages/HumanGO:0043226.shtml
Set type: cellular component
Association: protein-cellular component associations by sequence similarity to localization sequences
Measurement: association by computational motif search

Genes, continued:
DDX23 DDX24 DDX27 DDX28 DDX31 DDX39B DDX3X DDX4 DDX42 DDX43 DDX46 DDX47 DDX49 DDX50 DDX51 DDX53 DDX54 DDX55 DDX56 DDX59 DDX6 DDX60 DDX60L DEAF1 DECR1
DECR2 DEDD DEDD2 DEF6 DEF8 DEFB104A DEFB109B DEFB114 DEFB124 DEFB129 DEFB135 DEFT1P DEK DELEC1 DEMA1 DENND10P1 DENND1A DENND1B DENND1C DENND2A DENND2C DENND2D DENND3 DENND4A DENND4B
DENND4C DENND5A DENND5B DENND6A DENND6B DEPDC1 DEPDC1B DEPDC4 DEPDC5 DEPDC7 DEPP1 DERA DERL1 DERL3 DES DESI1 DESI2 DET1 DEUP1 DEXI DFFB DGAT2L7P DGCR2 DGCR6 DGCR6L
DGCR8 DGKD DGKH DGKK DGKZ DGLUCY DGUOK DHCR7 DHDDS DHFR2 DHH DHODH DHPS DHRS1 DHRS11 DHRS12 DHRS13 DHRS2 DHRS3 DHRS4 DHRS4L2 DHRS7 DHRS7B DHRS7C DHRS9
DHRSX DHTKD1 DHX15 DHX16 DHX29 DHX30 DHX32 DHX33 DHX34 DHX35 DHX36 DHX37 DHX38 DHX40 DHX57 DHX8 DHX9 DIABLO DIAPH1 DIAPH3 DICER1 DIDO1 DIMT1 DIO1 DIO2
DIO3OS DIP2A DIP2B DIP2C DIP2C-AS1 DIPK1A DIPK1B DIPK1C DIPK2A DIPK2B DIRAS3 DIRC1 DIS3L DIS3L2 DISC1 DISP2 DISP3 DIXDC1 DKFZP434E1119 DKFZP451A211 DKKL1 DLAT DLC1 DLD DLEC1
DLEU1 DLEU2 DLEU2L DLEU7 DLG1 DLG2 DLG3 DLG4 DLG5 DLGAP1 DLGAP3 DLGAP4 DLGAP5 DLK1 DLST DLX1 DLX2 DLX3 DLX4 DLX5 DLX6 DMAC2 DMAP1 DMBX1 DMC1
DMD DMGDH DMKN DMP1 DMRT1 DMRT3 DMRTA1 DMRTA2 DMRTB1 DMRTC1 DMRTC2 DMTF1 DMTN DMWD DMXL2 DNA2 DNAAF1 DNAAF11 DNAAF3 DNAAF4 DNAAF5 DNAAF8 DNAAF9 DNAH11 DNAH14
DNAH17 DNAH5 DNAH6 DNAH7 DNAH8 DNAI1 DNAI7 DNAJA3 DNAJB1 DNAJB11 DNAJB12 DNAJB13 DNAJB14 DNAJB2 DNAJB5 DNAJB9 DNAJC1 DNAJC10 DNAJC11 DNAJC13 DNAJC14 DNAJC15 DNAJC16 DNAJC19 DNAJC2
DNAJC21 DNAJC22 DNAJC25-GNG10 DNAJC28 DNAJC30 DNAJC4 DNAJC5G DNAJC6 DNAJC7 DNAJC8 DNAJC9 DNALI1 DNASE1 DNASE1L2 DNASE1L3 DNASE2 DNASE2B DND1 DNER DNHD1 DNLZ DNM1L DNM3 DNMT1 DNMT3A
DNMT3B DNPEP DNPH1 DNTT DNTTIP1 DNTTIP2 DOC2B DOCK10 DOCK4 DOCK5 DOCK6 DOCK7 DOCK8 DOCK8-AS1 DOCK9 DOK1 DOK2 DOK3 DOK5 DOK6 DOK7 DOLPP1 DONSON DOP1A DOT1L
DPAGT1 DPCD DPEP1 DPEP2 DPEP3 DPF1 DPF2 DPH1 DPH2 DPH5 DPM1 DPM2 DPM3 DPP10 DPP3 DPP4 DPP6 DPP7 DPP9 DPPA2 DPPA3 DPPA4 DPRX DPT DPY19L1
DPY19L2 DPY19L2P1 DPY19L2P4 DPY19L3 DPY19L4 DPY30 DPYSL2 DPYSL5 DQX1 DR1 DRAM1 DRAP1 DRAXIN DRC11L DRC3 DRC7 DRC8 DRGX DRICH1 DROSHA DSC1 DSC2 DSC3 DSCAML1 DSCC1
DSCR4 DSCR8 DSCR9 DSE DSEL DSG2 DSG3 DSN1 DSPP DST DTD1 DTD2 DTL DTNA DTNB DTNBP1 DTWD2 DTX2 DTX2P1-UPK3BP1-PMS2P11 DTX3 DTX3L DTX4 DTYMK DUBR DUOX1
DUS1L DUS3L DUSP1 DUSP10 DUSP11 DUSP2 DUSP26 DUSP28 DUSP3 DUSP4 DUSP5 DUSP5P1 DUSP7 DUSP8 DUSP9 DUT DUX1 DUX3 DUX4L1 DUX4L11 DUX4L15 DUX4L17 DUX4L4 DUX4L6 DUX4L7
DUX4L8 DUXA DUXAP9 DVL3 DXO DYDC1 DYDC2 DYM DYNC1I2 DYNC1LI2 DYNC2H1 DYNC2LI1 DYNLT1 DYRK1A DYRK1B DYRK2 DYRK3 DZANK1 DZIP1 DZIP1L E2F1 E2F2 E2F3 E2F4 E2F5
E2F6 E2F7 E2F8 EAF1 EAF2 EAPP EARS2 EBAG9 EBF1 EBF2 EBF3 EBF4 EBLN1 EBLN2 EBNA1BP2 EBP EBPL ECD ECE1 ECE2 ECEL1P2 ECH1 ECHDC1 ECHDC2 ECHDC3
ECHS1 ECI1 ECI2 ECM1 ECPAS ECRG4 ECSCR ECSIT ECT2 ECT2L EDA EDARADD EDC4 EDDM3A EDDM3B EDEM2 EDEM3 EDF1 EDRF1 EEA1 EED EEF1A1 EEF1A1P11 EEF1A1P12 EEF1A1P5
EEF1AKMT1 EEF1AKMT2 EEF1AKMT3 EEF1B2P5 EEF1D EEF1DP1 EEF1DP5 EEF1E1 EEF1G EEF2K EEF2KMT EEIG1 EEIG2 EFCAB11 EFCAB12 EFCAB14 EFCAB3 EFCAB5 EFCAB6 EFCAB7 EFCAB9 EFHC1 EFHC2 EFHD1 EFHD2
EFNB2 EFR3A EFR3B EFS EGFLAM EGLN1 EGLN2 EGLN3 EGR1 EGR2 EGR3 EGR4 EHBP1 EHBP1L1 EHD2 EHD4 EHF EHHADH EHMT1 EHMT2 EI24 EID1 EID2 EID2B EIF1
EIF1B EIF2A EIF2AK1 EIF2AK2 EIF2AK3 EIF2AK4 EIF2B4 EIF2B5 EIF2D EIF2S1 EIF3A EIF3B EIF3CL EIF3D EIF3F EIF3FP3 EIF3G EIF3H EIF3J EIF3J-DT EIF3L EIF3LP3 EIF4A1 EIF4A2 EIF4A2P4
EIF4B EIF4E1B EIF4E2 EIF4EBP1 EIF4EBP2 EIF4EBP3 EIF4ENIF1 EIF4G1 EIF4G2 EIF4G3 EIF4H EIF5 EIF5A ELAC1 ELAC2 ELAPOR1 ELAVL1 ELAVL2 ELAVL3 ELAVL4 ELF1 ELF2 ELF2P4 ELF3 ELF5
ELFN1 ELFN2 ELK1 ELK1P1 ELK3 ELK4 ELL ELL2 ELL3 ELMO2 ELMO3 ELMOD3 ELN ELOF1 ELOVL5 ELP2 ELP3 ELP4 ELP5 EMB EMC1 EMC10 EMC3 EMC4 EMC6
EMC7 EMC9 EMCN EMD EME1 EME2 EML1 EML3 EML4 EML5 EML6 EMSY EMX1 EMX2 EN1 EN2 ENAH ENAM ENDOD1 ENDOG ENGASE ENKD1 ENO4 ENOPH1 ENOSF1
ENOX2 ENPP4 ENPP5 ENPP6 ENPP7 ENSA ENTHD1 ENTPD1 ENTPD2 ENTPD3 ENTPD4 ENTPD5 ENTPD6 ENTPD7 ENTPD8 ENTR1 ENTREP3 EOGT EOLA1 EOLA2 EOMES EP300 EP400 EP400P1 EPAS1
EPB41L1 EPB41L4A-AS1 EPB41L4B EPB41L5 EPC1 EPC2 EPDR1 EPG5 EPHA10 EPHA6 EPHB2 EPHB6 EPHX1 EPHX2 EPHX3 EPHX4 EPM2A EPN3 EPOP EPPK1 EPRS1 EPS15 EPS15L1 EPS8 EPS8L1
EPS8L2 EPS8L3 EPSTI1 EPX EPYC EQTN ERAL1 ERAP1 ERAS ERBB2 ERBB4 ERBIN ERC1 ERC2 ERCC1 ERCC2 ERCC4 ERCC5 ERCC6 ERCC6L ERCC6L2 ERCC6L2-AS1 ERCC8 ERF ERG
ERGIC1 ERGIC2 ERGIC3 ERI1 ERI2 ERI3 ERICH1 ERICH3 ERICH6B ERLEC1 ERLIN1 ERLIN2 ERMARD ERMP1 ERN1 ERN2 ERO1A ERO1B ERP27 ERP29 ERP44 ERRFI1 ERVFRD-1 ERVMER61-1 ERVW-1
ESCO1 ESCO2 ESF1 ESPL1 ESPN ESPNL ESPNP ESR1 ESR2 ESRP2 ESRRA ESRRB ESRRG ESS2 ESX1 ESYT1 ESYT2 ESYT3 ETAA1 ETFA ETFB ETFBKMT ETFDH ETFRF1 ETHE1
ETNK1 ETNK2 ETS1 ETS2 ETV1 ETV2 ETV3 ETV3L ETV4 ETV5 ETV6 ETV7 EVA1A EVA1B EVA1C EVC EVC2 EVI5 EVI5L EVL EVPL EVX1 EVX2 EWSR1 EXD1
EXD2 EXD3 EXO1 EXOC3-AS1 EXOC3L1 EXOC3L4 EXOC4 EXOC7 EXOC8 EXOG EXOSC10 EXOSC3 EXOSC4 EXOSC5 EXOSC6 EXOSC8 EXOSC9 EXPH5 EXT1 EXT2 EXTL1 EXTL2 EXTL3 EYA1 EYA2
EYA3 EYA4 EZH1 EZH2 EZHIP F11R F5 F8 F8A2 FA2H FAAH FAAH2 FAAP100 FAAP20 FADD FAF1 FAF2 FAIM FAM107A FAM107B FAM110B FAM110C FAM110D FAM114A1 FAM117A
FAM117B FAM120A FAM120AOS FAM120C FAM124A FAM131A FAM131B FAM131C FAM133A FAM133B FAM135A FAM135B FAM13A FAM13A-AS1 FAM13B FAM13C FAM149A FAM151A FAM151B FAM153A FAM153B FAM153CP FAM156A FAM161A FAM161B
FAM162A FAM162B FAM167A FAM167B FAM168A FAM168B FAM169A FAM170A FAM170B FAM171A1 FAM171A2 FAM171B FAM174A FAM174B FAM174C FAM177A1 FAM180A FAM180B FAM181A FAM181B FAM182A FAM184A FAM184B FAM185A FAM186A
FAM187B FAM193A FAM193B FAM194C FAM199X FAM201A FAM201B FAM204A FAM209A FAM209B FAM20B FAM20C FAM215B FAM216A FAM216B FAM217A FAM217B FAM218A FAM219A FAM219B FAM220A FAM220BP FAM221A FAM221B FAM222A
FAM222B FAM223A FAM225B FAM227A FAM227B FAM228A FAM229B FAM230B FAM231A FAM231D FAM234B FAM241A FAM27B FAM27D1 FAM27E2 FAM27E5 FAM30A FAM3A FAM3B FAM3C FAM3D FAM43A FAM43B FAM47A FAM47B
FAM47C FAM50B FAM53A FAM53B FAM66E FAM74A1 FAM74A3 FAM74A4 FAM78A FAM78B FAM81A FAM86B2 FAM86B3P FAM86C1P FAM86C2P FAM86FP FAM87B FAM89A FAM89B FAM8A1 FAM90A1 FAM90A10 FAM90A11 FAM90A12 FAM90A13
FAM90A14 FAM90A16 FAM90A18 FAM90A20 FAM90A22 FAM90A23 FAM90A24 FAM90A25P FAM90A27P FAM90A3 FAM90A4P FAM90A5 FAM90A6P FAM90A7 FAM90A8 FAM90A9 FAM91A1 FAM99A FAM99B FAM9A FAM9B FAM9C FAN1 FANCA FANCC
FANCE FANCF FANCG FANCL FANCM FAR1 FAR2 FAR2P1 FARP1 FARS2 FAS FASN FASTK FASTKD1 FASTKD3 FASTKD5 FAT1 FAT3 FATE1 FAXC FAXDC2 FBF1 FBL FBLIM1 FBLL1
FBLN1 FBLN2 FBN1 FBN3 FBRS FBRSL1 FBXL14 FBXL15 FBXL18 FBXL19 FBXL21P FBXL22 FBXL6 FBXL7 FBXL8 FBXL9P FBXO10 FBXO11 FBXO16 FBXO21 FBXO24 FBXO25 FBXO27 FBXO28 FBXO3
FBXO31 FBXO32 FBXO33 FBXO34 FBXO36 FBXO38 FBXO4 FBXO40 FBXO41 FBXO42 FBXO43 FBXO44 FBXO46 FBXO7 FBXO9 FBXW2 FBXW4 FBXW5 FBXW7 FBXW9 FCAMR FCAR FCER1A FCER2 FCF1
FCGBP FCGR1A FCGR1BP FCGR2B FCGR2C FCGR3A FCGR3B FCHO1 FCHSD1 FCHSD2 FCN1 FCRL1 FCRL2 FCRL3 FCRL4 FCRL5 FCRL6 FCRLA FCRLB FDCSP FDPS FDX1 FDX2 FDXR FECH
FEM1A FEM1C FEN1 FEN1P1 FER1L5 FERD3L FERMT1 FES FETUB FEV FEZ2 FEZF1 FEZF2 FGA FGD1 FGD2 FGD4 FGD5 FGF13 FGF20 FGF5 FGFR1 FGFR1OP2 FGFR2 FGFR3
FGFR4 FGFRL1 FGGY FGL1 FH FHAD1 FHDC1 FHIP1B FHIP2A FHIP2B FHL1 FHL2 FHL3 FHL5 FHOD3 FIBCD1 FIBIN FIBP FICD FIG4 FIGLA FIGN FIGNL1 FILIP1 FILIP1L
FIP1L1 FIRRE FIRRM FITM1 FITM2 FIZ1 FJX1 FKBP10 FKBP11 FKBP15 FKBP1A FKBP1C FKBP2 FKBP7 FKBP8 FKBP9 FKBPL FKRP FKTN FLACC1 FLAD1 FLCN FLG FLI1 FLJ13224
FLJ20518 FLJ20712 FLJ22184 FLJ31945 FLJ32154 FLJ32255 FLJ32790 FLJ36840 FLJ36848 FLJ38576 FLJ38894 FLJ39080 FLJ40039 FLJ43681 FLJ45482 FLJ45513 FLJ45721 FLJ45872 FLJ46875 FLNA FLRT1 FLT1 FLT3 FLT3LG FLVCR1
FLVCR2 FLYWCH1 FLYWCH2 FMC1-LUC7L2 FMN1 FMN2 FMNL1 FMNL2 FMNL3 FMO1 FMO3 FMO4 FMO5 FMO6P FMO9P FMR1NB FN1 FN3KRP FNBP1L FNBP4 FNDC1 FNDC11 FNDC3A FNDC4 FNIP1
FNTA FOCAD FOLH1 FOLR2 FOS FOSB FOSL1 FOSL2 FOXA1 FOXA2 FOXA3 FOXB1 FOXB2 FOXC1 FOXC2 FOXD2 FOXD4 FOXD4L1 FOXD4L3 FOXD4L5 FOXD4L6 FOXE1 FOXE3 FOXF1 FOXF2
FOXG1 FOXH1 FOXI1 FOXI2 FOXI3 FOXJ1 FOXJ2 FOXJ3 FOXK1 FOXK2 FOXL2 FOXM1 FOXN1 FOXN2 FOXN3 FOXN3-AS1 FOXN4 FOXO1 FOXO3 FOXO4 FOXP1 FOXP2 FOXP3 FOXP4 FOXQ1
FOXR1 FOXR2 FOXRED1 FOXRED2 FOXS1 FPGS FRA10AC1 FRAS1 FRAT1 FREM1 FREM2 FREM3 FRG1BP FRG2 FRG2B FRMD1 FRMD3 FRMD4A FRMD4B FRMD5 FRMD6 FRMD6-AS1 FRMD8 FRMPD2 FRMPD3
FRMPD4 FRRS1L FRS2 FRS3 FRY FRYL FSAF1 FSBP FSCB FSCN2 FSD1 FSHR FSIP1 FSIP2 FSTL4 FSTL5 FTCDNL1 FTH1P19 FTHL18P FTO FTSJ1 FTSJ3 FUBP1 FUBP3 FUCA1
FUCA2 FUNDC1 FUNDC2 FUOM FURIN FUS FUT2 FUT3 FUT4 FUT5 FUT6 FUT7 FUT8 FUT9 FUZ FXN FXR2 FXYD2 FXYD5 FYB1 FYB2 FYCO1 FYTTD1 FZD5 FZR1
G3BP1 G3BP2 G6PC2 G6PD GAA GAB1 GAB2 GAB3 GAB4 GABARAPL1 GABARAPL2 GABARAPL3 GABPA GABRA2 GABRB3 GABRD GABRQ GABRR3 GAD1 GAD2 GADD45G GADD45GIP1 GADL1 GAGE1 GAGE12G
GAGE13 GAGE3 GAGE6 GAGE8 GAK GAL3ST1 GAL3ST2 GAL3ST3 GAL3ST4 GALC GALE GALNS GALNT1 GALNT10 GALNT11 GALNT12 GALNT13 GALNT14 GALNT15 GALNT16 GALNT18 GALNT2 GALNT3 GALNT5 GALNT6
GALNT7 GALNT8 GALNT9 GALNTL5 GALNTL6 GALT GAMT GANAB GAPDH GAPDHS GAPT GAPVD1 GAR1 GAREM1 GAREM2 GARIN1A GARIN1B GARIN3 GARIN4 GARIN5A GARIN5B GARNL3 GARRE1 GARS1 GART
GAS1 GAS2 GAS2L1 GAS6 GAS6-AS1 GASK1A GASK1B GATA1 GATA2 GATA3 GATA3-AS1 GATA4 GATA5 GATA6 GATAD1 GATAD2A GATB GATD1 GATD3 GATM GBA1 GBA2 GBA3 GBE1 GBGT1
GBP3 GBP6 GBX2 GCAT GCC1 GCDH GCFC2 GCG GCH1 GCLM GCM1 GCM2 GCN1 GCNA GCNT1 GCNT2 GCNT4 GCNT7 GCOM1 GCSAM GCSAML GCSH GDA GDAP1L1 GDAP2
GDI2 GDNF GDPD2 GDPGP1 GEMIN2 GEMIN4 GEMIN5 GEMIN7 GEMIN8 GET3 GET4 GFAP GFER GFI1 GFI1B GFM1 GFOD1 GFOD2 GFPT1 GFRA3 GGA1 GGA2 GGA3 GGACT GGCX
GGH GGN GGNBP2 GGPS1 GGT2P GGT4P GGT5 GGT7 GGT8P GGTA1P GGTLC2 GH1 GHDC GHITM GHR GHRHR GID4 GIGYF1 GIGYF2 GIMAP1 GIMAP2 GIMAP4 GIMAP5 GIMAP6 GIMAP7
GIMAP8 GIN1 GINM1 GINS1 GINS2 GINS3 GIT1 GIT2 GK GK2 GK3 GKAP1 GLA GLB1 GLB1L GLB1L2 GLB1L3 GLCCI1 GLCE GLDC GLE1 GLG1 GLI1 GLI2 GLI3
GLI4 GLIDR GLIPR1L2 GLIS1 GLIS2 GLIS3 GLIS3-AS1 GLMP GLO1 GLOD4 GLRX2 GLRX5 GLS GLS2 GLT6D1 GLT8D1 GLT8D2 GLTP GLTPD2 GLUD1 GLUD2 GLYAT GLYATL1 GLYATL1P4 GLYATL2
GLYATL3 GLYCTK GLYR1 GM2A GMDS GMEB1 GMEB2 GMIP GML GMNC GMNN GMPPA GMPPB GMPR GMPR2 GNA12 GNA14 GNA15 GNAI1 GNAI2 GNAI3 GNAL GNAO1 GNAQ GNAS
GNAT1 GNAT2 GNAT3 GNAZ GNB1 GNB5 GNG10 GNG11 GNG12 GNG13 GNG2 GNG3 GNG4 GNG5 GNG7 GNG8 GNGT1 GNGT2 GNL1 GNL2 GNL3 GNLY GNPAT GNPTAB GNPTG
GNRH1 GNRH2 GNS GOLGA1 GOLGA2 GOLGA2P2Y GOLGA2P5 GOLGA2P7 GOLGA3 GOLGA5 GOLGA6A GOLGA6B GOLGA6C GOLGA6D GOLGA6L1 GOLGA6L10 GOLGA6L22 GOLGA6L4 GOLGA6L9 GOLGA7 GOLGA7B GOLGA8A GOLGA8B GOLGA8J GOLGA8K
GOLGA8M GOLGA8N GOLGA8T GOLGB1 GOLIM4 GOLM1 GOLM2 GON4L GON7 GORAB GORASP1 GORASP2 GOSR1 GOSR2 GOT1 GOT1L1 GOT2 GP1BA GP6 GPAA1 GPALPP1 GPAM GPANK1 GPAT2 GPAT3
GPAT4 GPATCH1 GPATCH11 GPATCH2 GPATCH2L GPATCH3 GPATCH4 GPATCH8 GPBP1 GPBP1L1 GPC1 GPC2 GPC3 GPC4 GPC5 GPC6 GPD2 GPER1 GPHRA GPI GPIHBP1 GPKOW GPLD1 GPM6A GPN2
GPR107 GPR108 GPR137 GPR137B GPR137C GPR143 GPR151 GPR157 GPR158 GPR162 GPR179 GPR180 GPR35 GPR75-ASB3 GPRASP2 GPRC5C GPRIN1 GPRIN2 GPRIN3 GPS1 GPS2 GPSM1 GPSM2 GPSM3 GPT2
GPX3 GPX5 GPX7 GRAMD1A GRAMD1B GRAMD1C GRAMD2A GRAMD2B GRAMD4 GRAP GRAP2 GRAPL GRB14 GRB7 GREB1 GREB1L GREP1 GRHL1 GRHL2 GRHL3 GRHPR GRIA3 GRIA4 GRID1 GRID2
GRIFIN GRIK1 GRIK2 GRIN1 GRIN2B GRIP1 GRIP2 GRIPAP1 GRK1 GRK5 GRM6 GRM7 GRPEL1 GRPEL2 GRSF1 GRTP1 GRXCR2 GSAP GSC GSC2 GSDMA GSDMB GSDME GSE1 GSG1
GSG1L GSK3A GSK3B GSN GSN-AS1 GSR GSS GSTA1 GSTA12P GSTA3 GSTA4 GSTA5 GSTK1 GSTM1 GSTM2 GSTM3 GSTM4 GSTM5 GSTP1 GSTT1 GSTT2B GSTZ1 GSX2 GTF2A1 GTF2A1L
GTF2A2 GTF2B GTF2E1 GTF2E2 GTF2F1 GTF2F2 GTF2H1 GTF2H2 GTF2H2B GTF2H3 GTF2H4 GTF2I GTF2IRD1 GTF2IRD2 GTF2IRD2B GTF3A GTF3C1 GTF3C2 GTF3C4 GTF3C5 GTPBP1 GTPBP10 GTPBP3 GTPBP4 GTPBP8
GTSE1 GUCA1A GUF1 GUK1 GUSB GUSBP3 GUSBP4 GXYLT1 GXYLT1P2 GYG1 GYG2 GYPA GYPB GYPC GYS1 GYS2 GZF1 GZMB H1-0 H1-1 H1-10 H1-2 H1-3 H1-4 H1-5
H1-6 H1-7 H1-8 H1-9P H2AB1 H2AB2 H2AC1 H2AC11 H2AC12 H2AC14 H2AC19 H2AC20 H2AC21 H2AC6 H2AC7 H2AC8 H2AJ H2AP H2AX H2AZ1 H2AZ2 H2BC1 H2BC10 H2BC11 H2BC12
H2BC12L H2BC13 H2BC14 H2BC15 H2BC17 H2BC18 H2BC21 H2BC26 H2BC3 H2BC5 H2BC9 H2BW1 H2BW2 H3-3A H3-4 H3-5 H3-7 H3C1 H3C13 H3C15 H3P16 H3P44 H3Y1 H3Y2 H4C1
H4C16 H4C7 H6PD HAAO HABP4 HACD1 HACD2 HACD3 HACL1 HACL2 HADH HADHA HAGHL HAND1 HAND2 HAND2-AS1 HAO1 HAO2 HAP1 HAPSTR1 HARBI1 HARS2 HAS1 HAS2 HAS3
HASPIN HAT1 HAUS1 HAUS2 HAUS5 HAUS6 HAUS7 HAUS8 HAX1 HBG2 HBP1 HBS1L HCCS HCFC1 HCFC1R1 HCFC2 HCG18 HCG22 HCG27 HCG4 HCG4B HCG9 HCP5 HCRT HDAC1
HDAC10 HDAC11 HDAC2 HDAC3 HDAC4 HDAC5 HDAC6 HDAC7 HDAC8 HDAC9 HDC HDDC2 HDDC3 HDGF HDGFL1 HDGFL2 HDGFL3 HDHD2 HDHD3 HDHD5 HDX HEATR1 HEATR3 HEATR4 HEATR5A
HEATR5B HEATR6 HEATR9 HEBP2 HECA HECTD1 HECTD2 HECW1 HECW2 HEG1 HELB HELLS HELQ HELT HELZ2 HEMK1 HEPACAM HEPACAM2 HEPH HEPHL1 HERC1 HERC2 HERC4 HERC6 HERPUD1
HERPUD2 HES1 HES2 HES3 HES4 HES5 HES6 HES7 HEXA HEXB HEXD HEXIM1 HEXIM2 HEY1 HEY2 HEYL HFE HGF HGH1 HGS HGSNAT HHATL HHCM HHEX HHIP
HHIP-AS1 HHIPL1 HHIPL2 HHLA1 HHLA2 HIBADH HIBCH HIC1 HIC2 HID1 HIF1A HIF1AN HIF3A HIGD1A HIGD1B HIKESHI HILPDA HINT2 HIP1 HIP1R HIPK1 HIPK2 HIPK3 HIPK4 HIRA
HIRIP3 HIVEP1 HIVEP2 HIVEP3 HJURP HJV HLA-B HLA-C HLA-DMA HLA-DMB HLA-DOA HLA-DOB HLA-DPA1 HLA-DPB1 HLA-DQA1 HLA-DQA2 HLA-DQB2 HLA-DRB1 HLA-DRB3 HLA-DRB5 HLA-E HLA-F HLA-G HLA-J HLCS
HLF HLTF HLX HM13 HMBOX1 HMBS HMCES HMG20A HMG20B HMGA1 HMGA2 HMGB1 HMGB1P1 HMGB1P26 HMGB2 HMGB3 HMGB3P22 HMGB3P24 HMGB3P27 HMGB4 HMGCL HMGCLL1 HMGCR HMGCS2 HMGN1
HMGN1P21 HMGN1P36 HMGN1P38 HMGN2 HMGN2P16 HMGN2P25 HMGN2P46 HMGN2P6 HMGN2P7 HMGN3 HMGN4 HMGN5 HMGXB3 HMGXB4 HMHB1 HMMR HMOX1 HMOX2 HMX1 HMX2 HMX3 HNF1A HNF1B HNF4A HNF4G
HNMT HNRNPA0 HNRNPA1 HNRNPA1L2 HNRNPA1L3 HNRNPA1P12 HNRNPA1P20 HNRNPA1P35 HNRNPA1P4 HNRNPA1P52 HNRNPA1P60 HNRNPA1P63 HNRNPA1P66 HNRNPA1P7 HNRNPA1P8 HNRNPA2B1 HNRNPA3 HNRNPA3P1 HNRNPA3P5 HNRNPA3P6 HNRNPAB HNRNPC HNRNPCL1 HNRNPCL2 HNRNPD
HNRNPDL HNRNPF HNRNPH1 HNRNPH2 HNRNPH3 HNRNPK HNRNPKP4 HNRNPL HNRNPM HNRNPR HNRNPUL1 HNRNPUL2 HOATZ HOGA1 HOMER1 HOMER2 HOMER3 HOMEZ HOPX HORMAD1 HORMAD2 HOXA1 HOXA10 HOXA11 HOXA13
HOXA2 HOXA3 HOXA4 HOXA5 HOXA6 HOXA7 HOXA9 HOXB1 HOXB13 HOXB2 HOXB3 HOXB4 HOXB5 HOXB6 HOXB7 HOXB8 HOXB9 HOXC10 HOXC11 HOXC13 HOXC4 HOXC6 HOXC8 HOXC9 HOXD1
HOXD10 HOXD11 HOXD12 HOXD13 HOXD3 HOXD8 HOXD9 HP HP1BP3 HPD HPDL HPGD HPGDS HPS1 HPS4 HPS5 HPS6 HPSE HPSE2 HR HRC HRCT1 HRES1 HRK HROB
HS1BP3 HS2ST1 HS3ST1 HS3ST2 HS3ST3A1 HS3ST3B1 HS3ST5 HS3ST6 HS6ST1 HS6ST2 HS6ST3 HSBP1 HSCB HSD11B1 HSD11B1L HSD11B2 HSD17B1 HSD17B10 HSD17B11 HSD17B12 HSD17B13 HSD17B2 HSD17B3 HSD17B4 HSD17B6
HSD17B7 HSD17B7P2 HSD17B8 HSD3B1 HSD3B2 HSD3B7 HSDL1 HSDL2 HSF1 HSF2 HSF4 HSF5 HSFX2 HSFY1 HSH2D HSP90AA1 HSP90AA5P HSP90B1 HSP90B3P HSPA12A HSPA12B HSPA13 HSPA14 HSPA8P14 HSPA9
HSPB1 HSPB6 HSPB7 HSPBAP1 HSPBP1 HSPD1 HSPE1 HSPG2 HTATSF1 HTN1 HTN3 HTR3D HTR3E HTRA2 HUNK HUS1B HUWE1 HVCN1 HYAL1 HYAL2 HYAL3 HYAL4 HYCC1 HYCC2 HYDIN
HYI HYKK HYLS1 HYOU1 HYPK IARS1 IARS2 IARS2P1 IBA57 IBA57-DT IBTK ICE1 ICE2P1 ICE2P2 ICMT ICMT-DT ID1 ID2 ID2B ID3 ID4 IDE IDH2 IDH3A IDH3B
IDH3G IDI1 IDNK IDS IDUA IER3 IER5L IFFO1 IFFO2 IFI16 IFI27 IFI27L1 IFI27L2 IFI30 IFI44 IFI6 IFIT1 IFIT2 IFITM2 IFITM5 IFNAR1 IFNAR2 IFNGR2 IFNL1 IFNLR1
IFRD1 IFRD2 IFT140 IFT172 IFT22 IFT25 IFT27 IFT38 IFT43 IFT57 IFT74 IFT80 IGBP1 IGBP1C IGDCC3 IGDCC4 IGF2-AS IGF2BP3 IGF2R IGFLR1 IGHM IGKV1OR-3 IGKV1OR10-1 IGLL1 IGLL3P
IGLON5 IGSF1 IGSF10 IGSF21 IGSF3 IGSF5 IGSF8 IGSF9 IGSF9B IHH IHO1 IK IKBIP IKBKE-AS1 IKBKG IKZF1 IKZF2 IKZF3 IKZF4 IKZF5 IL10RA IL10RB IL11RA IL13RA1 IL15RA
IL16 IL17RA IL17RB IL17RC IL17RD IL17RE IL18BP IL1R2 IL20 IL20RA IL21 IL21R IL22 IL22RA1 IL22RA2 IL23A IL23R IL24 IL27 IL2RB IL2RG IL31RA IL32 IL33R IL34
IL36B IL38 IL3RA IL4I1 IL4R IL5RA IL6R IL6ST IL7R IL9RP2 ILDR1 ILDR2 ILF2 ILF3 ILKAP ILRUN IMMP1L IMMP2L IMMT IMP3 IMP4 IMPDH1 IMPG1 INAVA INCA1
INCENP INF2 ING1 ING2 ING3 ING5 INHBB INHBE INIP INKA2 INO80 INO80B INO80C INO80D INO80E INPP4A INPP5A INPP5B INPP5E INPP5F INPP5J INPP5K INPPL1 INSC INSIG1
INSL5 INSL6 INSM1 INSM2 INSYN1 INTS1 INTS10 INTS11 INTS13 INTS15 INTS3 INTS4 INTS5 INTS6 INTS6L INTS7 INTS8 INTS9 INVS IP6K1 IP6K2 IP6K3 IPCEF1 IPO11 IPO13
IPO4 IPO5 IPO9 IPPK IQCC IQCE IQCF1 IQCF3 IQCH IQCJ-SCHIP1 IQCK IQCN IQGAP2 IQSEC3 IQUB IRAG1 IRAG2 IRAK1 IRAK4 IRF1 IRF2 IRF2BP1 IRF2BP2 IRF2BPL IRF3
IRF4 IRF5 IRF6 IRF7 IRF9 IRGM IRGQ IRS1 IRS2 IRS3P IRS4 IRX1 IRX2-DT IRX3 IRX4 IRX5 IRX6 ISCA1 ISCA1P1 ISCA2 ISCU ISG20 ISG20L2 ISL1 ISL2
ISLR2 ISM1 ISM2 ISOC2 IST1 ISX ISY1-RAB43 ITCH ITGA2B ITGA3 ITGA4 ITGA6 ITGA7 ITGAD ITGAX ITGB1BP1 ITGB1BP2 ITGB3 ITGB3BP ITGB5 ITGB7 ITIH1 ITIH2 ITIH3 ITIH4
ITIH5 ITIH6 ITPKA ITPKB ITPKC ITPR1 ITPR2 ITPR3 ITPRID1 ITPRIP ITPRIPL2 ITSN1 ITSN2 IVD IVL IWS1 IYD IZUMO1R IZUMO2 IZUMO4 JADE1 JADE2 JADE3 JAG2 JAKMIP1
JAKMIP3 JAM2 JAM3 JAML JARID2 JAZF1 JCAD JDP2 JHY JMJD1C JMJD1C-AS1 JMJD4 JMJD6 JMJD7-PLA2G4B JMJD8 JOSD1 JOSD2 JPH1 JPH2 JPH3 JPH4 JPT1 JPT2 JRK JRKL
JUN JUNB JUND KAAG1 KALRN KANK1 KANK2 KANK3 KANK4 KANSL1 KANSL1-AS1 KANSL1L KANSL2 KASH5 KAT14 KAT2A KAT2B KAT5 KAT6A KAT7 KAT8 KATNA1 KATNAL1 KATNAL2 KATNB1
KATNIP KAZALD1 KAZN KBTBD11 KBTBD13 KBTBD7 KCMF1 KCNA1 KCNAB1 KCNAB2 KCNAB3 KCNC4 KCNE2 KCNE5 KCNG1 KCNG2 KCNG4 KCNH2 KCNH8 KCNIP2 KCNIP3 KCNIP4 KCNJ4 KCNJ5-AS1 KCNK17
KCNK2 KCNK7 KCNQ1 KCNQ1DN KCNQ2 KCNQ3 KCNQ4 KCNQ5 KCNRG KCNT1 KCNT2 KCP KCTD10 KCTD11 KCTD12 KCTD13 KCTD15 KCTD16 KCTD17 KCTD18 KCTD2 KCTD20 KCTD3 KCTD4 KCTD5
KCTD8 KCTD9 KDF1 KDM1A KDM2A KDM2B KDM3A KDM3B KDM4A KDM4B KDM4C KDM4D KDM4E KDM5A KDM5B KDM5C KDM5D KDM6A KDM6B KDM7A KDM8 KDSR KEAP1 KERA KGD4
KHDC1 KHDC3L KHDC4 KHDRBS1 KHDRBS2 KHDRBS3 KHNYN KHSRP KIAA0319 KIAA0319L KIAA0513 KIAA0753 KIAA0930 KIAA1143 KIAA1191 KIAA1210 KIAA1217 KIAA1328 KIAA1549 KIAA1549L KIAA1614 KIAA1755 KIAA1958 KIAA2013 KICS2
KIDINS220 KIF12 KIF13A KIF13B KIF14 KIF15 KIF16B KIF17 KIF18B KIF19 KIF1A KIF1B KIF1C KIF21A KIF21B KIF23 KIF24 KIF25 KIF26A KIF26B KIF27 KIF2C KIF3B KIF3C KIF5C
KIF6 KIF7 KIFAP3 KIFC1 KIFC2 KIFC3 KIN KIR2DL1 KIR2DL2 KIR2DL3 KIR2DL4 KIR2DL5A KIR2DS1 KIR2DS2 KIR2DS4 KIR3DL2 KIR3DL3 KIR3DS1 KIR3DX1 KIRREL1 KIRREL2 KIRREL3 KISS1 KIT KITLG
KIZ KLC1 KLC3 KLC4 KLF1 KLF10 KLF11 KLF12 KLF13 KLF14 KLF15 KLF16 KLF17 KLF2 KLF3 KLF4 KLF5 KLF6 KLF7 KLF8 KLF9 KLHDC10 KLHDC4 KLHDC7B KLHDC8A
KLHDC8B KLHDC9 KLHL13 KLHL17 KLHL18 KLHL21 KLHL24 KLHL29 KLHL3 KLHL30 KLHL30-AS1 KLHL32 KLHL33 KLHL34 KLHL5 KLHL8 KLK1 KLK10 KLK14 KLK15 KLK3 KLK6 KLK8 KLK9 KLRF1
KLRG2 KMO KMT2A KMT2B KMT2C KMT2D KMT2E KMT5A KNCN KNDC1 KNL1 KNOP1 KNSTRN KPNA7 KPTN KRABD3 KRAS KRCC1 KREMEN1 KRI1 KRT1 KRT10 KRT12 KRT126P KRT13
